Organism: Homo sapiens
Source: Enrichr library DisGeNET
Set type: genes associated with a disease
Resource: https://www.disgenet.org

Genes (9):
- ALB (albumin)
- APOA1 (apolipoprotein A1)
- APOA5 (apolipoprotein A5)
- APOB (apolipoprotein B)
- APOC3 (apolipoprotein C3)
- LIPI (lipase I)
- LPA (lipoprotein(a))
- LPL (lipoprotein lipase)
- SLC10A2 (solute carrier family 10 member 2)

Gene list: Hyperlipoproteinemia Type IV
